celecoxib TTD 00002754
Homo sapiens, Enrichr library DSigDB

Set type: genes related to a drug: targets, kinase assay hits, perturbation signatures and literature links
Resource: http://tanlab.ucdenver.edu/DSigDB/DSigDBv1.0/

Genes (15):
- AR (androgen receptor)
- PTGER2 (prostaglandin E receptor 2)
- MT-CO2 (mitochondrially encoded cytochrome c oxidase II)
- CYP3A4 (cytochrome P450 family 3 subfamily A member 4)
- NR1I2 (nuclear receptor subfamily 1 group I member 2)
- ESR1 (estrogen receptor 1)
- MC4R (melanocortin 4 receptor)
- PTGES (prostaglandin E synthase)
- NR3C1 (nuclear receptor subfamily 3 group C member 1)
- PLA2G7 (phospholipase A2 group VII)
- PTGS2 (prostaglandin-endoperoxide synthase 2)
- NFE2L2 (NFE2 like bZIP transcription factor 2)
- CYP19A1 (cytochrome P450 family 19 subfamily A member 1)
- OPRM1 (opioid receptor mu 1)
- STAT3 (signal transducer and activator of transcription 3)
